Organism: Dictyostelium discoideum
Source: Gene Ontology annotations
Aspect: biological process
Evidence codes: HDA high-throughput direct assay; IDA direct assay; IMP mutant phenotype

Genes annotated directly (32):
- erkB (ERK subfamily protein kinase): involved in, HDA PMID:25518940
- mlcR (Regulatory myosin light chain): involved in, HDA PMID:25518940
- gacG (RhoGAP domain-containing protein): acts upstream of or within, HDA PMID:25518940
- mgp1 (Cdc15/Fes/CIP4 domain-containing protein): acts upstream of or within, HDA PMID:25518940
- abcF4 (hypothetical protein): acts upstream of or within, HDA PMID:25518940
- elmoE (engulfment and cell motility ELM family protein): acts upstream of or within, HDA PMID:25518940
- pdsA (cAMP phosphodiesterase): involved in, IDA PMID:2049870
- mhkD (Alpha kinase family protein): acts upstream of or within, HDA PMID:25518940
- DDB_G0271806 (RapGAP/RanGAP domain-containing protein): acts upstream of or within, HDA PMID:25518940
- wasA (Wiscott-Aldrich syndrome protein): acts upstream of or within, HDA PMID:25518940
- carA-2 (G-protein-coupled receptor): involved in, HDA PMID:25518940
- eppA (Erk2-dependent phosphoprotein): acts upstream of or within, HDA PMID:25518940
- pkgB (SGK family protein kinase): acts upstream of or within, HDA PMID:25518940
- pkbA (AKT family protein kinase): acts upstream of or within, HDA PMID:25518940
- dimA (hypothetical protein): involved in, IMP PMID:14729573
- DDB_G0271552 (hypothetical protein): acts upstream of or within, HDA PMID:25518940
- mhkC (Alpha kinase family protein): acts upstream of or within, HDA PMID:25518940
- ptpC (phosphotyrosine phosphatase ptp3): involved in, IDA PMID:22365144
- splB (protein kinase, TKL group): involved in, IMP PMID:22699506
- DDB_G0288895 (hypothetical protein): acts upstream of or within, HDA PMID:25518940
- pakA (PAKA subfamily protein kinase): acts upstream of or within, HDA PMID:25518940
- mhkB (Alpha kinase family protein): acts upstream of or within, HDA PMID:25518940
- gefD (Ras guanine nucleotide exchange factor): acts upstream of or within, HDA PMID:25518940
- myoB (class I myosin): acts upstream of or within, HDA PMID:25518940
- carA-1 (G-protein-coupled receptor): involved in, HDA PMID:25518940
- glpD (glycogen phosphorylase 2): involved in, IDA PMID:8026327
- dstC (signal transducer and activator of transcription family protein): involved in, HDA PMID:25518940
- gefR (Ras guanine nucleotide exchange factor): acts upstream of or within, HDA PMID:25518940
- mhcA (myosin II heavy chain): acts upstream of or within, HDA PMID:25518940
- gefN (Ras guanine nucleotide exchange factor): acts upstream of or within, HDA PMID:25518940
- canA (CaM-dependent protein phosphatase, catalytic subunit): acts upstream of or within, HDA PMID:25518940
- gatC (glutamyl-tRNA amidotransferase C subunit): acts upstream of or within, HDA PMID:25518940

Further genes annotated to more specific terms (3):
- dimB (hypothetical protein)
- gefE (Ras guanine nucleotide exchange factor)
- yelA (initiation factor eIF-4 gamma middle domain-containing protein)

GO term: response to differentiation-inducing factor 1
Any process that results in a change in state or activity of a cell or an organism (in terms of movement, secretion, enzyme production, gene expression, etc.) as a result of a 1-(3,5-dichloro-2,6-dihydroxy-4-methoxyphenyl)hexan-1-one stimulus.
Identifier: GO:1903013
Synonyms: response to 1-(3,5-dichloro-2,6-dihydroxy-4-methoxyphenyl)hexan-1-one
Parent terms: is a response to ether; is a response to ketone
Child terms with annotated genes: cellular response to differentiation-inducing factor 1 (3)
